early endosome
Bos taurus, Gene Ontology annotations

A membrane-bounded organelle that receives incoming material from primary endocytic vesicles that have been generated by clathrin-dependent and clathrin-independent endocytosis; vesicles fuse with the early endosome to deliver cargo for sorting into recycling or degradation pathways.

Identifier: GO:0005769
Parent terms: is a endosome
Child terms with annotated genes: early endosome membrane (130); early endosome lumen (1); postsynaptic early endosome (1)
Aspect: cellular component
Evidence codes: EXP inferred from experiment; IBA biological aspect of ancestor; IDA direct assay; IEA electronic annotation; ISS sequence or structural similarity

Genes annotated directly (22):
- MAPKAP1 (MAPK associated protein 1): is active in, ISS; IEA
- BACE1 (beta-secretase 1): located in, ISS; IEA | part of, ISS
- INPP5F (inositol polyphosphate-5-phosphatase F): is active in, IBA | located in, IEA
- DTX3L (deltex E3 ubiquitin ligase 3L): colocalizes with, IEA
- EHD1 (EH domain containing 1): located in, IEA | is active in, IBA
- SNX4 (sorting nexin 4): is active in, ISS | located in, ISS; IEA
- SNX7 (sorting nexin 7): is active in, IEA
- RABGEF1 (RAB guanine nucleotide exchange factor 1): located in, EXP PMID:9323142; IEA
- RAB5A (RAB5A, member RAS oncogene family): is active in, IBA | located in, ISS
- ANKRD27 (ankyrin repeat domain 27): is active in, IBA | located in, IEA
- TICAM1 (TIR domain containing adaptor molecule 1): is active in, IEA
- WASHC1 (WASH complex subunit 1): is active in, IBA | located in, IEA; ISS
- TLR3 (toll like receptor 3): is active in, IEA | located in, IEA; ISS
- APP (amyloid beta precursor protein): located in, IEA; ISS | part of, ISS
- MYO5A (myosin VA): colocalizes with, IEA
- NAPEPLD (N-acyl phosphatidylethanolamine phospholipase D): located in, IDA PMID:25684574
- SNX17 (sorting nexin 17): located in, IEA; ISS | is active in, IBA
- ATP6V0D1 (ATPase H+ transporting V0 subunit d1): located in, IEA | is active in, IBA
- FZD5 (frizzled class receptor 5): colocalizes with, IEA
- PHETA2 (PH domain containing endocytic trafficking adaptor 2): is active in, IBA | located in, IEA; ISS
- NSG2 (neuronal vesicle trafficking associated 2): is active in, IBA | located in, ISS
- LRP6 (LDL receptor related protein 6): colocalizes with, IEA | located in, IEA

Genes annotated directly: is active in, IBA (21):
- O46406
- RAB20 (RAB20, member RAS oncogene family)
- F8A1 (coagulation factor VIII associated 1)
- EHD4 (EH domain containing 4)
- ATP6V0D2 (ATPase H+ transporting V0 subunit d2)
- RAB11FIP5 (RAB11 family interacting protein 5)
- RCSD1 (RCSD domain containing 1)
- SNX30 (sorting nexin family member 30)
- MELTF (melanotransferrin)
- NEURL3 (neuralized E3 ubiquitin protein ligase 3)
- SIGLEC1 (sialic acid binding Ig like lectin 1)
- RAB21 (RAB21, member RAS oncogene family)
- RAB5B (RAB5B, member RAS oncogene family)
- TF (transferrin)
- AOC3 (amine oxidase copper containing 3)
- RAB17 (RAB17, member RAS oncogene family)
- SAO (amine oxidase, copper containing 3)
- HGS (hepatocyte growth factor-regulated tyrosine kinase substrate)
- LTF (lactotransferrin)
- HMCN2 (hemicentin 2)
- WASHC2C (WASH complex subunit 2C)

Genes annotated directly: located in, IEA (127):
RABEP1 SLC9A3 A0AAA9T8B8 ATP9A ST8SIA2 SNX16 DERL2 MIB2 A0A3Q1NMV1 ZFYVE9 ACKR4 RASGEF1B PICALM ATP11A APOA5 VPS11 PTPN1 F2R F1ML34 CORO1A RNF11 SNX13 EPHA4 APPL1 RAB38
VPS4A SLC9A9 HTT GPER1 ARAP1 A0AAA9S9I6 KDR NTRK2 BLTP3B VPS8 RPS6KC1 PHETA1 NISCH NME1 A0AAA9TZG1 GGA1 SLC5A1 SLC30A10 RAB22A MMGT1 FGD2 FLOT1 DNER EEA1 ARRDC4
LOC101904627 F2RL1 ATP11B ALS2 SORL1 WDFY2 PLD4 LOC786363 FKBP15 LMTK2 VPS33A SGK3 RHOB LOC101905399 RASEF SH3GL3 PTPN23 MME VPS29 MVB12B SLC35D3 CLN3 STX7 A0ABI0NTC0 TRIM3
ANKRD13B IGF2R DYSF NIPA1 TBC1D16 WASF2 WASHC5 TFRC LRP1 NTRK1 NOC4L LIPG EPHA3 VPS35 F6QEG6 HYAL3 RAB31 SNX5 ACKR1 VPS33B KIAA0319 PTP4A3 UVRAG PPP1R21 PARM1
VPS41 OCRL LOC112447392 CNTNAP2 ACKR2 KCNQ1 APBB2 TMEM127 CLCN3 NUMB LOC112443512 SNX6 WIPF3 ZFYVE16 ASTN2 MGRN1 SNX12 DERL1 TBCK ERBB2 MAP2K2 MAP2K1 NF2 KIFC1 SNX1
WASHC3 FERRY3

Genes annotated directly: located in, IEA; ISS (8):
- VPS16 (VPS16 core subunit of CORVET and HOPS complexes)
- TGFBRAP1 (transforming growth factor beta receptor associated protein 1)
- COMMD1 (copper metabolism domain containing 1)
- AGER (advanced glycosylation end-product specific receptor)
- CRYZL1 (crystallin zeta like 1)
- ADRB1 (adrenoceptor beta 1)
- CXCR4 (C-X-C motif chemokine receptor 4)
- MYO1D (myosin ID)

Genes annotated directly: located in, ISS; IEA (21):
ADRB2 ANXA1 AP4M1 ARRDC3 DBNL GATD1 NIPA2 PRDX3 PSEN1 RABEP2 RAP1A SERPINB1 SNX3 TICAM2 TLR4 TM9SF4 TMEM230 TOLLIP USP10 VIPAS39 VPS26A

Genes annotated directly: is active in, IBA | located in, ISS; IEA (5):
LDLR, WDFY1, TMEM108, ENTR1, SNX27

Genes annotated directly: located in, ISS (4):
- PLPP2 (phospholipid phosphatase 2)
- CFTR (CF transmembrane conductance regulator)
- LAPTM4B (lysosomal protein transmembrane 4 beta)
- GJA1 (gap junction protein alpha 1)

Further genes annotated to more specific terms (84):
TMEM63B, PMEPA1, ARL8B, TMEM63A, VAMP3, RUFY1, SNX8, CLVS2, APPL2, MON2, SYNDIG1, ARF6, INPP5B, CD274, DAGLA, OR51E2, MARCHF3, VAMP8, PLD3, LAMP5, NEU3, TMEM9B, RAC1, LDLRAD4, GGA2,
TLR9, ITCH, SLC31A1, STAM, WDR91, RAB5C, OSBPL6, PI4K2B, UBXN6, KIF16B, SLC39A14, CLVS1, TECPR1, LITAF, ATP7A, EPHA8, SNX21, SNX20, MR1, MTMR2, PIKFYVE, TPCN1, ZFYVE28, LOC112441535, ATP11C,
SNX19, SLC1A1, GGA3, RAB44, GPNMB, TMEM163, RAB4A, VTI1B, HPS6, ENTREP1, SORCS2, SNX2, INPP4A, WDR81, TMEM184A, SH3GL1, EGFR, PML, SLC15A4, ABCA7, FCMR, RAB4B, TMEM207, MARCHF8, EPHB1,
STAM2, PDLIM4, MARCHF1, KCNH1, LLGL1, DOP1B, NSG1, CLIP3, ATP13A3
